vasculature development
Mus musculus, Gene Ontology annotations

The process whose specific outcome is the progression of the vasculature over time, from its formation to the mature structure. The vasculature is an interconnected tubular multi-tissue structure that contains fluid that is actively transported around the organism.

Identifier: GO:0001944
Parent terms: is a system development; is a animal gross anatomical part developmental process; part of circulatory system development
Child terms with annotated genes: blood vessel development (541); lymph vessel development (28); vascular associated smooth muscle cell differentiation (32); lung vasculature development (13); retina vasculature development in camera-type eye (31); cerebellum vasculature development (2); renal system vasculature development (24)
Aspect: biological process
Further genes annotated only to more specific terms: 547
Evidence codes: IDA direct assay; IEA electronic annotation; IGI genetic interaction; IMP mutant phenotype; ISO sequence orthology

Genes annotated directly (38):
- Heg1 (heart development protein with EGF-like domains 1): acts upstream of or within, IGI with Ccm2 (results in development of dorsal aorta) PMID:19151727
- Lef1 (lymphoid enhancer binding factor 1): acts upstream of or within, IMP (results in development of eye) PMID:16163358; IMP (results in development of capillary) PMID:16163358
- Unc13d (unc-13 homolog D): involved in, IMP PMID:32929010
- Tmem231 (transmembrane protein 231): acts upstream of or within, IMP PMID:22179047
- Bmp4 (bone morphogenetic protein 4): acts upstream of or within, IMP PMID:17881493
- Wnt7b (WNT family member 7B): acts upstream of or within, IMP (results in development of eye) PMID:16163358; IMP (results in development of capillary) PMID:16163358
- Nodal (nodal growth differentiation factor): acts upstream of or within, IMP PMID:11311163
- Dll1 (delta like canonical Notch ligand 1): involved in, IEA
- Gp6 (glycoprotein 6 platelet): involved in, IMP PMID:32929010; IMP (occurs in meninges) PMID:32929010
- Calca (calcitonin/calcitonin-related polypeptide, alpha): involved in, ISO
- Ric8a (RIC8 guanine nucleotide exchange factor A): acts upstream of or within, IMP (results in development of yolk sac) PMID:21069829
- Hif1a (hypoxia inducible factor 1, alpha subunit): acts upstream of or within, IGI with Cited2 (results in development of eye) PMID:18653562
- Anp32b (acidic nuclear phosphoprotein 32 family member B): acts upstream of or within, IMP (results in development of urorectal septum) PMID:21636789; IMP (results in development of anterior naris epithelium) PMID:21636789; IMP (results in development of inferior thyroid artery) PMID:21636789
- Naglu (alpha-N-acetylglucosaminidase (Sanfilippo disease IIIB)): acts upstream of or within, IMP PMID:21408219
- Ccm2 (cerebral cavernous malformation 2): acts upstream of or within, IGI with Heg1 (results in development of dorsal aorta) PMID:19151727; IMP (results in development of dorsal aorta) PMID:19151727
- Fzd5 (frizzled class receptor 5): acts upstream of or within, IMP (results in development of choroidal vasculature) PMID:18791178
- Stk11 (serine/threonine kinase 11): involved in, IMP PMID:11509733
- Pcnt (pericentrin (kendrin)): acts upstream of or within, IMP (occurs in embryo) PMID:25220058
- Ctnnb1 (catenin beta 1): acts upstream of or within, IMP (occurs in central nervous system) PMID:19129494; IMP PMID:25083995
- Sox18 (SRY (sex determining region Y)-box 18): acts upstream of or within, IMP PMID:19429912
- Bloc1s6 (biogenesis of lysosomal organelles complex-1, subunit 6, pallidin): involved in, IMP PMID:32929010
- Aplnr (apelin receptor): involved in, IMP (occurs in yolk sac) PMID:23603510
- Vegfa (vascular endothelial growth factor A): acts upstream of or within, IMP PMID:10229225
- Zfand5 (zinc finger, AN1-type domain 5): acts upstream of or within, IMP PMID:17143286
- Bmpr2 (bone morphogenetic protein receptor type 2): involved in, IEA
- Ihh (Indian hedgehog): acts upstream of or within, IMP PMID:17881493
- Flt4 (FMS-like tyrosine kinase 4): involved in, IMP PMID:9794766
- Cited2 (Cbp/p300-interacting transactivator, with Glu/Asp-rich carboxy-terminal domain, 2): acts upstream of or within, IGI with Hif1a (results in development of eye) PMID:18653562; IMP (results in development of eye) PMID:18653562
- Lrp5 (low density lipoprotein receptor-related protein 5): acts upstream of or within, IMP (results in development of eye) PMID:16163358; IMP (results in development of capillary) PMID:16163358
- Shh (sonic hedgehog signaling molecule): acts upstream of or within, IMP PMID:17881493
- Kcnj8 (potassium inwardly-rectifying channel, subfamily J, member 8): acts upstream of or within, IMP PMID:11984590
- Notch4 (notch 4): involved in, IMP PMID:11344305
- Gabrb3 (GABRB3, gamma-aminobutyric acid type A receptor subunit beta 3): acts upstream of or within, IMP PMID:29086765
- B9d1 (B9 protein domain 1): acts upstream of or within, IMP PMID:22179047
- Spi1 (Spi-1 proto-oncogene): acts upstream of or within, IMP (results in development of eye) PMID:16163358; IMP (results in development of capillary) PMID:16163358
- Tcf21 (transcription factor 21): acts upstream of or within, IMP PMID:10572052
- Ahr (aryl-hydrocarbon receptor): involved in, IMP PMID:16443691
- Edn2 (endothelin 2): involved in, IDA PMID:24043815
